Organism: Homo sapiens
Source: miEAA, KEGG mature

microRNAs (1472):
hsa-let-7a-3p, hsa-let-7a-5p, hsa-let-7b-3p, hsa-let-7b-5p, hsa-let-7c-3p, hsa-let-7c-5p, hsa-let-7d-5p, hsa-let-7e-5p, hsa-let-7f-1-3p, hsa-let-7f-2-3p, hsa-let-7f-5p, hsa-let-7g-5p, hsa-let-7i-5p, hsa-miR-1-3p, hsa-miR-100-3p, hsa-miR-100-5p, hsa-miR-101-3p, hsa-miR-103a-2-5p, hsa-miR-103a-3p, hsa-miR-106a-3p, hsa-miR-106a-5p, hsa-miR-106b-3p, hsa-miR-106b-5p, hsa-miR-107, hsa-miR-10a-5p,
hsa-miR-10b-5p, hsa-miR-1178-3p, hsa-miR-1178-5p, hsa-miR-1179, hsa-miR-1180-3p, hsa-miR-1185-1-3p, hsa-miR-1185-2-3p, hsa-miR-1197, hsa-miR-1199-3p, hsa-miR-1200, hsa-miR-1205, hsa-miR-1207-3p, hsa-miR-1207-5p, hsa-miR-122-5p, hsa-miR-1224-3p, hsa-miR-1225-5p, hsa-miR-1227-5p, hsa-miR-1228-3p, hsa-miR-1229-5p, hsa-miR-122b-3p, hsa-miR-1233-3p, hsa-miR-1233-5p, hsa-miR-1234-3p, hsa-miR-1236-3p, hsa-miR-1237-3p,
hsa-miR-1237-5p, hsa-miR-1238-3p, hsa-miR-1238-5p, hsa-miR-124-3p, hsa-miR-1244, hsa-miR-1245a, hsa-miR-1247-3p, hsa-miR-1248, hsa-miR-1249-5p, hsa-miR-1250-3p, hsa-miR-1251-5p, hsa-miR-1252-3p, hsa-miR-1252-5p, hsa-miR-1253, hsa-miR-1255a, hsa-miR-1255b-5p, hsa-miR-1257, hsa-miR-125a-3p, hsa-miR-125a-5p, hsa-miR-125b-1-3p, hsa-miR-125b-5p, hsa-miR-126-3p, hsa-miR-126-5p, hsa-miR-1260b, hsa-miR-1264,
hsa-miR-1266-3p, hsa-miR-1267, hsa-miR-1268a, hsa-miR-1268b, hsa-miR-127-3p, hsa-miR-1271-3p, hsa-miR-1273h-5p, hsa-miR-1275, hsa-miR-1276, hsa-miR-1277-5p, hsa-miR-1279, hsa-miR-128-1-5p, hsa-miR-128-2-5p, hsa-miR-128-3p, hsa-miR-1281, hsa-miR-1283, hsa-miR-1285-3p, hsa-miR-1289, hsa-miR-129-1-3p, hsa-miR-129-2-3p, hsa-miR-129-5p, hsa-miR-1294, hsa-miR-1296-3p, hsa-miR-1296-5p, hsa-miR-1297,
hsa-miR-1301-3p, hsa-miR-1302, hsa-miR-1304-3p, hsa-miR-1304-5p, hsa-miR-1305, hsa-miR-1307-3p, hsa-miR-130a-3p, hsa-miR-130b-3p, hsa-miR-130b-5p, hsa-miR-132-3p, hsa-miR-132-5p, hsa-miR-1321, hsa-miR-1324, hsa-miR-133a-3p, hsa-miR-133a-5p, hsa-miR-133b, hsa-miR-134-3p, hsa-miR-134-5p, hsa-miR-1343-3p, hsa-miR-1343-5p, hsa-miR-135a-5p, hsa-miR-135b-5p, hsa-miR-137-3p, hsa-miR-138-2-3p, hsa-miR-139-3p,
hsa-miR-140-3p, hsa-miR-140-5p, hsa-miR-141-3p, hsa-miR-141-5p, hsa-miR-142-3p, hsa-miR-142-5p, hsa-miR-143-3p, hsa-miR-143-5p, hsa-miR-144-3p, hsa-miR-144-5p, hsa-miR-145-3p, hsa-miR-145-5p, hsa-miR-1468-3p, hsa-miR-146a-5p, hsa-miR-146b-5p, hsa-miR-1470, hsa-miR-147a, hsa-miR-148a-3p, hsa-miR-148a-5p, hsa-miR-148b-3p, hsa-miR-149-3p, hsa-miR-149-5p, hsa-miR-150-5p, hsa-miR-151a-5p, hsa-miR-153-3p,
hsa-miR-153-5p, hsa-miR-154-3p, hsa-miR-154-5p, hsa-miR-155-5p, hsa-miR-15a-5p, hsa-miR-15b-5p, hsa-miR-16-2-3p, hsa-miR-16-5p, hsa-miR-17-5p, hsa-miR-181a-5p, hsa-miR-181b-2-3p, hsa-miR-181b-3p, hsa-miR-181b-5p, hsa-miR-181c-5p, hsa-miR-181d-5p, hsa-miR-182-5p, hsa-miR-1825, hsa-miR-1827, hsa-miR-183-5p, hsa-miR-184, hsa-miR-185-3p, hsa-miR-185-5p, hsa-miR-186-3p, hsa-miR-186-5p, hsa-miR-187-3p,
hsa-miR-188-3p, hsa-miR-188-5p, hsa-miR-18a-3p, hsa-miR-18a-5p, hsa-miR-18b-3p, hsa-miR-18b-5p, hsa-miR-1908-5p, hsa-miR-1909-5p, hsa-miR-190a-3p, hsa-miR-1910-3p, hsa-miR-1914-3p, hsa-miR-1915-3p, hsa-miR-192-3p, hsa-miR-192-5p, hsa-miR-193a-3p, hsa-miR-193b-3p, hsa-miR-193b-5p, hsa-miR-194-5p, hsa-miR-195-3p, hsa-miR-195-5p, hsa-miR-196a-3p, hsa-miR-196a-5p, hsa-miR-196b-5p, hsa-miR-197-3p, hsa-miR-1972,
hsa-miR-1976, hsa-miR-198, hsa-miR-199a-3p, hsa-miR-199a-5p, hsa-miR-199b-3p, hsa-miR-19a-3p, hsa-miR-19b-1-5p, hsa-miR-19b-2-5p, hsa-miR-19b-3p, hsa-miR-200a-3p, hsa-miR-200b-3p, hsa-miR-200b-5p, hsa-miR-200c-3p, hsa-miR-202-3p, hsa-miR-202-5p, hsa-miR-203a-3p, hsa-miR-204-3p, hsa-miR-204-5p, hsa-miR-205-3p, hsa-miR-205-5p, hsa-miR-2052, hsa-miR-2054, hsa-miR-206, hsa-miR-208a-5p, hsa-miR-208b-5p,
hsa-miR-20a-5p, hsa-miR-20b-5p, hsa-miR-21-3p, hsa-miR-21-5p, hsa-miR-210-3p, hsa-miR-211-3p, hsa-miR-211-5p, hsa-miR-2110, hsa-miR-2113, hsa-miR-2115-3p, hsa-miR-2117, hsa-miR-212-3p, hsa-miR-212-5p, hsa-miR-214-3p, hsa-miR-214-5p, hsa-miR-215-5p, hsa-miR-216a-3p, hsa-miR-216a-5p, hsa-miR-216b-3p, hsa-miR-216b-5p, hsa-miR-217-5p, hsa-miR-218-2-3p, hsa-miR-218-5p, hsa-miR-219a-1-3p, hsa-miR-22-3p,
hsa-miR-221-3p, hsa-miR-222-3p, hsa-miR-222-5p, hsa-miR-223-3p, hsa-miR-223-5p, hsa-miR-224-3p, hsa-miR-224-5p, hsa-miR-2276-5p, hsa-miR-2277-3p, hsa-miR-2278, hsa-miR-2355-5p, hsa-miR-23a-3p, hsa-miR-23a-5p, hsa-miR-23b-3p, hsa-miR-23b-5p, hsa-miR-24-3p, hsa-miR-2467-3p, hsa-miR-25-3p, hsa-miR-25-5p, hsa-miR-2681-5p, hsa-miR-2682-5p, hsa-miR-26a-5p, hsa-miR-26b-5p, hsa-miR-27a-3p, hsa-miR-27a-5p,
hsa-miR-27b-3p, hsa-miR-28-5p, hsa-miR-296-5p, hsa-miR-297, hsa-miR-298, hsa-miR-299-3p, hsa-miR-29a-3p, hsa-miR-29a-5p, hsa-miR-29b-1-5p, hsa-miR-29b-3p, hsa-miR-29c-3p, hsa-miR-300, hsa-miR-301a-3p, hsa-miR-301b-3p, hsa-miR-302a-3p, hsa-miR-302a-5p, hsa-miR-302b-3p, hsa-miR-302b-5p, hsa-miR-302c-3p, hsa-miR-302c-5p, hsa-miR-302d-3p, hsa-miR-302d-5p, hsa-miR-302e, hsa-miR-302f, hsa-miR-3065-5p,
hsa-miR-30a-3p, hsa-miR-30a-5p, hsa-miR-30b-3p, hsa-miR-30b-5p, hsa-miR-30c-1-3p, hsa-miR-30c-2-3p, hsa-miR-30c-5p, hsa-miR-30d-3p, hsa-miR-30d-5p, hsa-miR-30e-3p, hsa-miR-30e-5p, hsa-miR-31-3p, hsa-miR-31-5p, hsa-miR-3117-3p, hsa-miR-3118, hsa-miR-3120-5p, hsa-miR-3121-3p, hsa-miR-3122, hsa-miR-3123, hsa-miR-3124-3p, hsa-miR-3127-3p, hsa-miR-3129-5p, hsa-miR-3133, hsa-miR-3134, hsa-miR-3135b,
hsa-miR-3136-5p, hsa-miR-3138, hsa-miR-3140-3p, hsa-miR-3140-5p, hsa-miR-3143, hsa-miR-3148, hsa-miR-3149, hsa-miR-3150a-3p, hsa-miR-3150b-3p, hsa-miR-3152-3p, hsa-miR-3153, hsa-miR-3156-5p, hsa-miR-3157-3p, hsa-miR-3157-5p, hsa-miR-3158-5p, hsa-miR-3159, hsa-miR-3160-5p, hsa-miR-3161, hsa-miR-3163, hsa-miR-3164, hsa-miR-3165, hsa-miR-3166, hsa-miR-3170, hsa-miR-3173-3p, hsa-miR-3175,
hsa-miR-3177-5p, hsa-miR-3178, hsa-miR-3179, hsa-miR-3180, hsa-miR-3180-3p, hsa-miR-3183, hsa-miR-3184-3p, hsa-miR-3184-5p, hsa-miR-3187-3p, hsa-miR-3187-5p, hsa-miR-3190-5p, hsa-miR-3192-3p, hsa-miR-3192-5p, hsa-miR-3194-5p, hsa-miR-3196, hsa-miR-3198, hsa-miR-32-5p, hsa-miR-3200-5p, hsa-miR-3202, hsa-miR-320a-3p, hsa-miR-320b, hsa-miR-320c, hsa-miR-323a-3p, hsa-miR-324-3p, hsa-miR-324-5p,
hsa-miR-325, hsa-miR-326, hsa-miR-328-5p, hsa-miR-329-3p, hsa-miR-329-5p, hsa-miR-330-3p, hsa-miR-330-5p, hsa-miR-331-5p, hsa-miR-335-3p, hsa-miR-335-5p, hsa-miR-337-3p, hsa-miR-338-3p, hsa-miR-338-5p, hsa-miR-33a-3p, hsa-miR-33a-5p, hsa-miR-33b-5p, hsa-miR-340-3p, hsa-miR-340-5p, hsa-miR-342-3p, hsa-miR-342-5p, hsa-miR-345-3p, hsa-miR-346, hsa-miR-34a-3p, hsa-miR-34a-5p, hsa-miR-34b-3p,
hsa-miR-34b-5p, hsa-miR-34c-3p, hsa-miR-34c-5p, hsa-miR-3529-3p, hsa-miR-3529-5p, hsa-miR-3605-5p, hsa-miR-3606-3p, hsa-miR-3609, hsa-miR-361-3p, hsa-miR-361-5p, hsa-miR-3611, hsa-miR-3612, hsa-miR-3613-3p, hsa-miR-3614-3p, hsa-miR-3614-5p, hsa-miR-3615, hsa-miR-3616-3p, hsa-miR-3616-5p, hsa-miR-3617-5p, hsa-miR-362-3p, hsa-miR-362-5p, hsa-miR-363-3p, hsa-miR-3646, hsa-miR-3649, hsa-miR-3652,
hsa-miR-3658, hsa-miR-3659, hsa-miR-365a-3p, hsa-miR-3660, hsa-miR-3661, hsa-miR-3662, hsa-miR-3663-3p, hsa-miR-3664-3p, hsa-miR-3665, hsa-miR-3666, hsa-miR-3667-3p, hsa-miR-3667-5p, hsa-miR-367-3p, hsa-miR-367-5p, hsa-miR-3675-5p, hsa-miR-3678-3p, hsa-miR-3679-3p, hsa-miR-3680-3p, hsa-miR-3681-3p, hsa-miR-3682-5p, hsa-miR-3685, hsa-miR-3688-3p, hsa-miR-3688-5p, hsa-miR-3689a-3p, hsa-miR-3689b-3p,
hsa-miR-3689c, hsa-miR-3689d, hsa-miR-369-3p, hsa-miR-3690, hsa-miR-3692-3p, hsa-miR-370-3p, hsa-miR-371a-3p, hsa-miR-371a-5p, hsa-miR-371b-3p, hsa-miR-371b-5p, hsa-miR-372-3p, hsa-miR-372-5p, hsa-miR-373-3p, hsa-miR-373-5p, hsa-miR-374a-3p, hsa-miR-374a-5p, hsa-miR-374b-3p, hsa-miR-374b-5p, hsa-miR-375-3p, hsa-miR-376a-3p, hsa-miR-376a-5p, hsa-miR-376b-3p, hsa-miR-376c-3p, hsa-miR-377-3p, hsa-miR-377-5p,
hsa-miR-378a-3p, hsa-miR-378a-5p, hsa-miR-378b, hsa-miR-378c, hsa-miR-378d, hsa-miR-378e, hsa-miR-378f, hsa-miR-378g, hsa-miR-378h, hsa-miR-378i, hsa-miR-379-3p, hsa-miR-379-5p, hsa-miR-380-3p, hsa-miR-381-3p, hsa-miR-382-5p, hsa-miR-384, hsa-miR-3908, hsa-miR-3913-5p, hsa-miR-3919, hsa-miR-3920, hsa-miR-3924, hsa-miR-3925-3p, hsa-miR-3925-5p, hsa-miR-3926, hsa-miR-3927-3p,
hsa-miR-3927-5p, hsa-miR-3929, hsa-miR-3934-5p, hsa-miR-3936, hsa-miR-3941, hsa-miR-3942-5p, hsa-miR-3943, hsa-miR-3944-5p, hsa-miR-3960, hsa-miR-3973, hsa-miR-3976, hsa-miR-3977, hsa-miR-3978, hsa-miR-409-3p, hsa-miR-410-3p, hsa-miR-411-3p, hsa-miR-411-5p, hsa-miR-412-3p, hsa-miR-421, hsa-miR-422a, hsa-miR-423-3p, hsa-miR-423-5p, hsa-miR-424-5p, hsa-miR-425-5p, hsa-miR-4251,
hsa-miR-4252, hsa-miR-4253, hsa-miR-4257, hsa-miR-4261, hsa-miR-4262, hsa-miR-4263, hsa-miR-4264, hsa-miR-4265, hsa-miR-4266, hsa-miR-4267, hsa-miR-4268, hsa-miR-4270, hsa-miR-4271, hsa-miR-4275, hsa-miR-4276, hsa-miR-4279, hsa-miR-4282, hsa-miR-4283, hsa-miR-4284, hsa-miR-4286, hsa-miR-4287, hsa-miR-4288, hsa-miR-4289, hsa-miR-429, hsa-miR-4290,
hsa-miR-4292, hsa-miR-4294, hsa-miR-4295, hsa-miR-4296, hsa-miR-4297, hsa-miR-4298, hsa-miR-4300, hsa-miR-4301, hsa-miR-4302, hsa-miR-4305, hsa-miR-4306, hsa-miR-4307, hsa-miR-4308, hsa-miR-4309, hsa-miR-431-5p, hsa-miR-4310, hsa-miR-4311, hsa-miR-4312, hsa-miR-4313, hsa-miR-4316, hsa-miR-4319, hsa-miR-432-5p, hsa-miR-4322, hsa-miR-4324, hsa-miR-4326,
hsa-miR-4328, hsa-miR-4418, hsa-miR-4420, hsa-miR-4423-5p, hsa-miR-4425, hsa-miR-4426, hsa-miR-4428, hsa-miR-4430, hsa-miR-4432, hsa-miR-4433a-3p, hsa-miR-4433b-3p, hsa-miR-4436b-3p, hsa-miR-4436b-5p, hsa-miR-4437, hsa-miR-4438, hsa-miR-4439, hsa-miR-4441, hsa-miR-4442, hsa-miR-4446-3p, hsa-miR-4446-5p, hsa-miR-4447, hsa-miR-4450, hsa-miR-4451, hsa-miR-4454, hsa-miR-4456,
hsa-miR-4458, hsa-miR-4463, hsa-miR-4464, hsa-miR-4465, hsa-miR-4467, hsa-miR-4469, hsa-miR-4470, hsa-miR-4471, hsa-miR-4472, hsa-miR-4474-5p, hsa-miR-4476, hsa-miR-4477a, hsa-miR-4478, hsa-miR-4479, hsa-miR-448, hsa-miR-4480, hsa-miR-4481, hsa-miR-4484, hsa-miR-4485-5p, hsa-miR-4486, hsa-miR-4487, hsa-miR-4488, hsa-miR-4489, hsa-miR-4493, hsa-miR-4495,
hsa-miR-449a, hsa-miR-449b-3p, hsa-miR-449b-5p, hsa-miR-449c-5p, hsa-miR-4500, hsa-miR-4501, hsa-miR-4502, hsa-miR-4506, hsa-miR-4508, hsa-miR-450a-1-3p, hsa-miR-450a-2-3p, hsa-miR-450b-3p, hsa-miR-450b-5p, hsa-miR-4510, hsa-miR-4511, hsa-miR-4513, hsa-miR-4514, hsa-miR-4517, hsa-miR-4519, hsa-miR-451a, hsa-miR-451b, hsa-miR-452-5p, hsa-miR-4520-2-3p, hsa-miR-4520-3p, hsa-miR-4521,
hsa-miR-4524a-3p, hsa-miR-4524a-5p, hsa-miR-4524b-5p, hsa-miR-4525, hsa-miR-4526, hsa-miR-4528, hsa-miR-4529-5p, hsa-miR-4530, hsa-miR-4533, hsa-miR-4534, hsa-miR-4537, hsa-miR-454-3p, hsa-miR-454-5p, hsa-miR-455-3p, hsa-miR-455-5p, hsa-miR-4632-5p, hsa-miR-4633-3p, hsa-miR-4635, hsa-miR-4637, hsa-miR-4638-3p, hsa-miR-4638-5p, hsa-miR-4639-3p, hsa-miR-4640-5p, hsa-miR-4641, hsa-miR-4643,
hsa-miR-4644, hsa-miR-4646-5p, hsa-miR-4647, hsa-miR-4649-3p, hsa-miR-4650-5p, hsa-miR-4651, hsa-miR-4655-5p, hsa-miR-4656, hsa-miR-4658, hsa-miR-4659a-3p, hsa-miR-4659b-3p, hsa-miR-466, hsa-miR-4660, hsa-miR-4661-3p, hsa-miR-4662a-5p, hsa-miR-4662b, hsa-miR-4664-5p, hsa-miR-4665-5p, hsa-miR-4666a-3p, hsa-miR-4667-3p, hsa-miR-4667-5p, hsa-miR-4668-3p, hsa-miR-4668-5p, hsa-miR-4670-3p, hsa-miR-4670-5p,
hsa-miR-4671-3p, hsa-miR-4672, hsa-miR-4674, hsa-miR-4675, hsa-miR-4676-3p, hsa-miR-4677-3p, hsa-miR-4684-3p, hsa-miR-4684-5p, hsa-miR-4685-3p, hsa-miR-4687-3p, hsa-miR-4689, hsa-miR-4690-3p, hsa-miR-4691-3p, hsa-miR-4691-5p, hsa-miR-4692, hsa-miR-4693-5p, hsa-miR-4694-3p, hsa-miR-4695-3p, hsa-miR-4695-5p, hsa-miR-4697-5p, hsa-miR-4698, hsa-miR-4699-3p, hsa-miR-4700-5p, hsa-miR-4703-3p, hsa-miR-4703-5p,
hsa-miR-4704-5p, hsa-miR-4705, hsa-miR-4706, hsa-miR-4707-3p, hsa-miR-4708-5p, hsa-miR-4709-3p, hsa-miR-4710, hsa-miR-4711-3p, hsa-miR-4712-5p, hsa-miR-4713-3p, hsa-miR-4716-3p, hsa-miR-4716-5p, hsa-miR-4717-3p, hsa-miR-4717-5p, hsa-miR-4721, hsa-miR-4722-3p, hsa-miR-4722-5p, hsa-miR-4723-3p, hsa-miR-4723-5p, hsa-miR-4724-5p, hsa-miR-4725-3p, hsa-miR-4725-5p, hsa-miR-4726-3p, hsa-miR-4726-5p, hsa-miR-4728-3p,
hsa-miR-4728-5p, hsa-miR-4731-5p, hsa-miR-4732-3p, hsa-miR-4732-5p, hsa-miR-4733-3p, hsa-miR-4735-3p, hsa-miR-4735-5p, hsa-miR-4736, hsa-miR-4739, hsa-miR-4741, hsa-miR-4742-3p, hsa-miR-4745-5p, hsa-miR-4747-5p, hsa-miR-4748, hsa-miR-4749-3p, hsa-miR-4749-5p, hsa-miR-4753-3p, hsa-miR-4753-5p, hsa-miR-4755-3p, hsa-miR-4755-5p, hsa-miR-4756-3p, hsa-miR-4756-5p, hsa-miR-4757-5p, hsa-miR-4758-5p, hsa-miR-4761-3p,
hsa-miR-4761-5p, hsa-miR-4762-3p, hsa-miR-4762-5p, hsa-miR-4763-3p, hsa-miR-4763-5p, hsa-miR-4765, hsa-miR-4766-3p, hsa-miR-4768-3p, hsa-miR-4770, hsa-miR-4772-3p, hsa-miR-4775, hsa-miR-4777-5p, hsa-miR-4778-3p, hsa-miR-4779, hsa-miR-4783-5p, hsa-miR-4784, hsa-miR-4789-3p, hsa-miR-4789-5p, hsa-miR-4790-5p, hsa-miR-4795-5p, hsa-miR-4796-3p, hsa-miR-4797-3p, hsa-miR-4797-5p, hsa-miR-4799-5p, hsa-miR-483-3p,
hsa-miR-483-5p, hsa-miR-484, hsa-miR-485-5p, hsa-miR-486-3p, hsa-miR-486-5p, hsa-miR-487a-3p, hsa-miR-487b-3p, hsa-miR-488-3p, hsa-miR-490-3p, hsa-miR-490-5p, hsa-miR-491-5p, hsa-miR-493-3p, hsa-miR-494-3p, hsa-miR-495-3p, hsa-miR-495-5p, hsa-miR-497-5p, hsa-miR-498-5p, hsa-miR-499a-3p, hsa-miR-499b-3p, hsa-miR-5000-5p, hsa-miR-5002-3p, hsa-miR-5002-5p, hsa-miR-5003-3p, hsa-miR-5003-5p, hsa-miR-5006-3p,
hsa-miR-5007-3p, hsa-miR-5008-3p, hsa-miR-5009-5p, hsa-miR-500a-3p, hsa-miR-500a-5p, hsa-miR-500b-3p, hsa-miR-500b-5p, hsa-miR-501-5p, hsa-miR-5010-3p, hsa-miR-5010-5p, hsa-miR-5011-5p, hsa-miR-503-3p, hsa-miR-503-5p, hsa-miR-504-3p, hsa-miR-504-5p, hsa-miR-5047, hsa-miR-505-3p, hsa-miR-505-5p, hsa-miR-506-3p, hsa-miR-507, hsa-miR-5087, hsa-miR-5088-3p, hsa-miR-5089-3p, hsa-miR-5089-5p, hsa-miR-509-3-5p,
hsa-miR-509-5p, hsa-miR-5090, hsa-miR-5093, hsa-miR-510-3p, hsa-miR-510-5p, hsa-miR-511-3p, hsa-miR-511-5p, hsa-miR-512-3p, hsa-miR-512-5p, hsa-miR-513a-3p, hsa-miR-513a-5p, hsa-miR-513c-3p, hsa-miR-513c-5p, hsa-miR-514b-5p, hsa-miR-515-5p, hsa-miR-516a-5p, hsa-miR-516b-5p, hsa-miR-517-5p, hsa-miR-5186, hsa-miR-5187-3p, hsa-miR-5189-5p, hsa-miR-518a-3p, hsa-miR-518a-5p, hsa-miR-518b, hsa-miR-518c-3p,
hsa-miR-518c-5p, hsa-miR-518d-3p, hsa-miR-518d-5p, hsa-miR-518e-5p, hsa-miR-518f-3p, hsa-miR-518f-5p, hsa-miR-5190, hsa-miR-5192, hsa-miR-5193, hsa-miR-5194, hsa-miR-5195-3p, hsa-miR-5196-5p, hsa-miR-5197-3p, hsa-miR-5197-5p, hsa-miR-519a-3p, hsa-miR-519a-5p, hsa-miR-519b-3p, hsa-miR-519b-5p, hsa-miR-519c-3p, hsa-miR-519c-5p, hsa-miR-519d-3p, hsa-miR-519d-5p, hsa-miR-519e-5p, hsa-miR-520a-3p, hsa-miR-520b-3p,
hsa-miR-520c-3p, hsa-miR-520c-5p, hsa-miR-520d-3p, hsa-miR-520e-3p, hsa-miR-520f-3p, hsa-miR-520f-5p, hsa-miR-520g-3p, hsa-miR-520h, hsa-miR-522-3p, hsa-miR-522-5p, hsa-miR-523-5p, hsa-miR-526a-5p, hsa-miR-526b-3p, hsa-miR-526b-5p, hsa-miR-527, hsa-miR-541-3p, hsa-miR-541-5p, hsa-miR-542-3p, hsa-miR-543, hsa-miR-544a, hsa-miR-544b, hsa-miR-545-3p, hsa-miR-545-5p, hsa-miR-548a-3p, hsa-miR-548a-5p,
hsa-miR-548aa, hsa-miR-548ab, hsa-miR-548ac, hsa-miR-548ad-5p, hsa-miR-548ae-3p, hsa-miR-548ae-5p, hsa-miR-548ag, hsa-miR-548ah-3p, hsa-miR-548ah-5p, hsa-miR-548ai, hsa-miR-548aj-3p, hsa-miR-548aj-5p, hsa-miR-548ak, hsa-miR-548am-3p, hsa-miR-548am-5p, hsa-miR-548an, hsa-miR-548ap-3p, hsa-miR-548ap-5p, hsa-miR-548aq-3p, hsa-miR-548aq-5p, hsa-miR-548ar-3p, hsa-miR-548ar-5p, hsa-miR-548as-3p, hsa-miR-548as-5p, hsa-miR-548at-3p,
hsa-miR-548au-3p, hsa-miR-548au-5p, hsa-miR-548av-3p, hsa-miR-548av-5p, hsa-miR-548aw, hsa-miR-548ay-3p, hsa-miR-548ay-5p, hsa-miR-548az-3p, hsa-miR-548az-5p, hsa-miR-548b-3p, hsa-miR-548b-5p, hsa-miR-548ba, hsa-miR-548bb-3p, hsa-miR-548bb-5p, hsa-miR-548c-3p, hsa-miR-548c-5p, hsa-miR-548d-3p, hsa-miR-548d-5p, hsa-miR-548e-3p, hsa-miR-548f-3p, hsa-miR-548f-5p, hsa-miR-548g-3p, hsa-miR-548g-5p, hsa-miR-548h-3p, hsa-miR-548h-5p,
hsa-miR-548i, hsa-miR-548j-3p, hsa-miR-548j-5p, hsa-miR-548k, hsa-miR-548l, hsa-miR-548n, hsa-miR-548o-5p, hsa-miR-548p, hsa-miR-548s, hsa-miR-548t-3p, hsa-miR-548t-5p, hsa-miR-548u, hsa-miR-548w, hsa-miR-548x-3p, hsa-miR-548x-5p, hsa-miR-548y, hsa-miR-548z, hsa-miR-549a-3p, hsa-miR-550a-3-5p, hsa-miR-550a-3p, hsa-miR-550a-5p, hsa-miR-550b-2-5p, hsa-miR-550b-3p, hsa-miR-551b-5p, hsa-miR-552-5p,
hsa-miR-553, hsa-miR-555, hsa-miR-557, hsa-miR-5571-3p, hsa-miR-5571-5p, hsa-miR-5579-3p, hsa-miR-5581-5p, hsa-miR-5582-3p, hsa-miR-5582-5p, hsa-miR-5583-3p, hsa-miR-5584-5p, hsa-miR-5585-3p, hsa-miR-5586-3p, hsa-miR-5586-5p, hsa-miR-5589-5p, hsa-miR-559, hsa-miR-5590-3p, hsa-miR-5590-5p, hsa-miR-5591-5p, hsa-miR-561-3p, hsa-miR-567, hsa-miR-5680, hsa-miR-5681a, hsa-miR-5681b, hsa-miR-5685,
hsa-miR-5688, hsa-miR-5689, hsa-miR-569, hsa-miR-5690, hsa-miR-5692a, hsa-miR-5692b, hsa-miR-5692c, hsa-miR-5693, hsa-miR-5695, hsa-miR-5696, hsa-miR-5698, hsa-miR-570-3p, hsa-miR-570-5p, hsa-miR-5700, hsa-miR-5701, hsa-miR-5702, hsa-miR-571, hsa-miR-573, hsa-miR-574-3p, hsa-miR-574-5p, hsa-miR-576-5p, hsa-miR-577, hsa-miR-579-3p, hsa-miR-580-3p, hsa-miR-580-5p,
hsa-miR-581, hsa-miR-582-5p, hsa-miR-583, hsa-miR-584-3p, hsa-miR-584-5p, hsa-miR-585-3p, hsa-miR-586, hsa-miR-587, hsa-miR-589-3p, hsa-miR-590-3p, hsa-miR-590-5p, hsa-miR-591, hsa-miR-592, hsa-miR-593-3p, hsa-miR-595, hsa-miR-597-3p, hsa-miR-597-5p, hsa-miR-599, hsa-miR-601, hsa-miR-603, hsa-miR-605-3p, hsa-miR-606, hsa-miR-607, hsa-miR-6072, hsa-miR-6079,
hsa-miR-608, hsa-miR-6080, hsa-miR-6082, hsa-miR-6083, hsa-miR-6085, hsa-miR-6086, hsa-miR-6088, hsa-miR-610, hsa-miR-612, hsa-miR-6124, hsa-miR-6126, hsa-miR-6127, hsa-miR-6129, hsa-miR-613, hsa-miR-6130, hsa-miR-6132, hsa-miR-6133, hsa-miR-6134, hsa-miR-615-3p, hsa-miR-616-3p, hsa-miR-616-5p, hsa-miR-619-3p, hsa-miR-619-5p, hsa-miR-622, hsa-miR-623,
hsa-miR-624-3p, hsa-miR-625-5p, hsa-miR-627-3p, hsa-miR-628-3p, hsa-miR-629-5p, hsa-miR-630, hsa-miR-631, hsa-miR-632, hsa-miR-633, hsa-miR-634, hsa-miR-637, hsa-miR-638, hsa-miR-641, hsa-miR-642a-5p, hsa-miR-644a, hsa-miR-646, hsa-miR-648, hsa-miR-6499-3p, hsa-miR-650, hsa-miR-6500-3p, hsa-miR-6500-5p, hsa-miR-6501-3p, hsa-miR-6501-5p, hsa-miR-6504-3p, hsa-miR-6505-5p,
hsa-miR-6506-5p, hsa-miR-6507-3p, hsa-miR-6507-5p, hsa-miR-6508-3p, hsa-miR-6509-3p, hsa-miR-6509-5p, hsa-miR-6511a-5p, hsa-miR-6512-3p, hsa-miR-6512-5p, hsa-miR-6513-3p, hsa-miR-6513-5p, hsa-miR-6514-3p, hsa-miR-6515-3p, hsa-miR-6515-5p, hsa-miR-6516-5p, hsa-miR-652-3p, hsa-miR-653-5p, hsa-miR-654-5p, hsa-miR-655-3p, hsa-miR-655-5p, hsa-miR-656-3p, hsa-miR-657, hsa-miR-660-3p, hsa-miR-663a, hsa-miR-663b,
hsa-miR-664b-3p, hsa-miR-665, hsa-miR-668-3p, hsa-miR-670-3p, hsa-miR-670-5p, hsa-miR-671-5p, hsa-miR-6715a-3p, hsa-miR-6715b-3p, hsa-miR-6716-5p, hsa-miR-6720-5p, hsa-miR-6721-5p, hsa-miR-6722-5p, hsa-miR-6726-5p, hsa-miR-6727-3p, hsa-miR-6727-5p, hsa-miR-6729-3p, hsa-miR-6731-3p, hsa-miR-6731-5p, hsa-miR-6732-3p, hsa-miR-6732-5p, hsa-miR-6733-3p, hsa-miR-6733-5p, hsa-miR-6734-3p, hsa-miR-6734-5p, hsa-miR-6735-3p,
hsa-miR-6735-5p, hsa-miR-6736-3p, hsa-miR-6737-3p, hsa-miR-6737-5p, hsa-miR-6738-5p, hsa-miR-6739-5p, hsa-miR-6740-3p, hsa-miR-6740-5p, hsa-miR-6741-3p, hsa-miR-6742-3p, hsa-miR-6744-3p, hsa-miR-6747-3p, hsa-miR-6747-5p, hsa-miR-6749-3p, hsa-miR-675-3p, hsa-miR-675-5p, hsa-miR-6750-5p, hsa-miR-6752-3p, hsa-miR-6752-5p, hsa-miR-6754-5p, hsa-miR-6755-5p, hsa-miR-6756-3p, hsa-miR-6756-5p, hsa-miR-6758-3p, hsa-miR-6758-5p,
hsa-miR-6759-5p, hsa-miR-676-5p, hsa-miR-6760-5p, hsa-miR-6761-5p, hsa-miR-6762-5p, hsa-miR-6763-5p, hsa-miR-6764-5p, hsa-miR-6765-5p, hsa-miR-6766-5p, hsa-miR-6768-3p, hsa-miR-6768-5p, hsa-miR-6769a-5p, hsa-miR-6769b-3p, hsa-miR-6769b-5p, hsa-miR-6770-5p, hsa-miR-6771-3p, hsa-miR-6773-3p, hsa-miR-6775-5p, hsa-miR-6777-3p, hsa-miR-6777-5p, hsa-miR-6778-3p, hsa-miR-6778-5p, hsa-miR-6779-3p, hsa-miR-6779-5p, hsa-miR-6780a-3p,
hsa-miR-6780a-5p, hsa-miR-6780b-5p, hsa-miR-6783-3p, hsa-miR-6783-5p, hsa-miR-6785-5p, hsa-miR-6786-3p, hsa-miR-6787-3p, hsa-miR-6787-5p, hsa-miR-6788-5p, hsa-miR-6789-3p, hsa-miR-6790-3p, hsa-miR-6790-5p, hsa-miR-6791-3p, hsa-miR-6791-5p, hsa-miR-6792-3p, hsa-miR-6793-3p, hsa-miR-6794-3p, hsa-miR-6794-5p, hsa-miR-6795-3p, hsa-miR-6795-5p, hsa-miR-6796-3p, hsa-miR-6796-5p, hsa-miR-6797-5p, hsa-miR-6798-5p, hsa-miR-6799-5p,
hsa-miR-6800-3p, hsa-miR-6800-5p, hsa-miR-6801-3p, hsa-miR-6802-3p, hsa-miR-6802-5p, hsa-miR-6806-5p, hsa-miR-6807-5p, hsa-miR-6808-3p, hsa-miR-6808-5p, hsa-miR-6809-5p, hsa-miR-6810-3p, hsa-miR-6810-5p, hsa-miR-6811-3p, hsa-miR-6812-5p, hsa-miR-6813-3p, hsa-miR-6813-5p, hsa-miR-6814-5p, hsa-miR-6815-3p, hsa-miR-6816-3p, hsa-miR-6816-5p, hsa-miR-6817-3p, hsa-miR-6818-3p, hsa-miR-6818-5p, hsa-miR-6819-5p, hsa-miR-6820-3p,
hsa-miR-6820-5p, hsa-miR-6821-3p, hsa-miR-6822-5p, hsa-miR-6825-5p, hsa-miR-6826-3p, hsa-miR-6828-5p, hsa-miR-6829-3p, hsa-miR-6830-3p, hsa-miR-6831-5p, hsa-miR-6832-3p, hsa-miR-6832-5p, hsa-miR-6835-3p, hsa-miR-6835-5p, hsa-miR-6836-5p, hsa-miR-6837-3p, hsa-miR-6838-3p, hsa-miR-6838-5p, hsa-miR-6839-3p, hsa-miR-6840-3p, hsa-miR-6841-5p, hsa-miR-6842-5p, hsa-miR-6845-3p, hsa-miR-6845-5p, hsa-miR-6846-3p, hsa-miR-6846-5p,
hsa-miR-6847-3p, hsa-miR-6847-5p, hsa-miR-6848-5p, hsa-miR-6849-3p, hsa-miR-6851-5p, hsa-miR-6852-5p, hsa-miR-6853-5p, hsa-miR-6855-3p, hsa-miR-6855-5p, hsa-miR-6856-3p, hsa-miR-6856-5p, hsa-miR-6857-3p, hsa-miR-6857-5p, hsa-miR-6858-3p, hsa-miR-6858-5p, hsa-miR-6859-3p, hsa-miR-6860, hsa-miR-6862-5p, hsa-miR-6863, hsa-miR-6866-3p, hsa-miR-6867-3p, hsa-miR-6867-5p, hsa-miR-6869-5p, hsa-miR-6870-5p, hsa-miR-6871-5p,
hsa-miR-6872-3p, hsa-miR-6873-3p, hsa-miR-6875-3p, hsa-miR-6876-5p, hsa-miR-6877-5p, hsa-miR-6878-3p, hsa-miR-6879-5p, hsa-miR-6880-5p, hsa-miR-6881-3p, hsa-miR-6881-5p, hsa-miR-6882-3p, hsa-miR-6883-3p, hsa-miR-6883-5p, hsa-miR-6884-5p, hsa-miR-6885-3p, hsa-miR-6885-5p, hsa-miR-6887-3p, hsa-miR-6887-5p, hsa-miR-6888-3p, hsa-miR-6888-5p, hsa-miR-6889-3p, hsa-miR-6889-5p, hsa-miR-6890-3p, hsa-miR-6891-3p, hsa-miR-6891-5p,
hsa-miR-6892-3p, hsa-miR-6893-5p, hsa-miR-6894-3p, hsa-miR-6894-5p, hsa-miR-6895-3p, hsa-miR-6895-5p, hsa-miR-7-1-3p, hsa-miR-7-2-3p, hsa-miR-7-5p, hsa-miR-708-5p, hsa-miR-7106-5p, hsa-miR-7107-5p, hsa-miR-7108-5p, hsa-miR-7109-5p, hsa-miR-711, hsa-miR-7110-3p, hsa-miR-7110-5p, hsa-miR-7111-3p, hsa-miR-7111-5p, hsa-miR-7113-3p, hsa-miR-7113-5p, hsa-miR-7114-5p, hsa-miR-7151-3p, hsa-miR-7151-5p, hsa-miR-7152-5p,
hsa-miR-7155-5p, hsa-miR-7156-3p, hsa-miR-7157-3p, hsa-miR-7157-5p, hsa-miR-7159-5p, hsa-miR-7160-3p, hsa-miR-7160-5p, hsa-miR-7161-5p, hsa-miR-7162-3p, hsa-miR-744-3p, hsa-miR-744-5p, hsa-miR-7515, hsa-miR-758-3p, hsa-miR-758-5p, hsa-miR-760, hsa-miR-764, hsa-miR-765, hsa-miR-766-3p, hsa-miR-766-5p, hsa-miR-767-5p, hsa-miR-769-3p, hsa-miR-769-5p, hsa-miR-770-5p, hsa-miR-7705, hsa-miR-7843-5p,
hsa-miR-7845-5p, hsa-miR-7847-3p, hsa-miR-7849-3p, hsa-miR-7854-3p, hsa-miR-7855-5p, hsa-miR-7856-5p, hsa-miR-7973, hsa-miR-7975, hsa-miR-7977, hsa-miR-802, hsa-miR-8054, hsa-miR-8055, hsa-miR-8057, hsa-miR-8058, hsa-miR-8059, hsa-miR-8062, hsa-miR-8063, hsa-miR-8066, hsa-miR-8068, hsa-miR-8071, hsa-miR-8072, hsa-miR-8074, hsa-miR-8075, hsa-miR-8076, hsa-miR-8079,
hsa-miR-8080, hsa-miR-8081, hsa-miR-8082, hsa-miR-8083, hsa-miR-8084, hsa-miR-8085, hsa-miR-8087, hsa-miR-8089, hsa-miR-8485, hsa-miR-873-5p, hsa-miR-877-3p, hsa-miR-877-5p, hsa-miR-885-3p, hsa-miR-887-5p, hsa-miR-888-5p, hsa-miR-889-3p, hsa-miR-889-5p, hsa-miR-890, hsa-miR-891a-3p, hsa-miR-892b, hsa-miR-892c-3p, hsa-miR-9-3p, hsa-miR-9-5p, hsa-miR-920, hsa-miR-922,
hsa-miR-92a-1-5p, hsa-miR-92a-2-5p, hsa-miR-92a-3p, hsa-miR-92b-3p, hsa-miR-93-3p, hsa-miR-93-5p, hsa-miR-933, hsa-miR-935, hsa-miR-936, hsa-miR-937-5p, hsa-miR-939-3p, hsa-miR-939-5p, hsa-miR-940, hsa-miR-941, hsa-miR-942-5p, hsa-miR-944, hsa-miR-95-5p, hsa-miR-9500, hsa-miR-96-3p, hsa-miR-98-3p, hsa-miR-98-5p, hsa-miR-99b-5p

microRNA set: TGF-beta signaling pathway
